# SKNMC

Organism: Homo sapiens
Source: Harmonizome dataset CCLE Cell Line Gene CNV Profiles
Set type: cell line
Association: gene-cell line associations by copy number variation of gene across cell lines
Measurement: copy number variation by microarray

High copy number (478):
BNIP3L, PNMA2, PPP2R2A, DPYSL2, KCTD9, GNRH1, ADRA1A, CDCA2, DOCK5, EBF2, ENTPD4, R3HCC1, TNFRSF10A-DT, SORBS3, BIN3-IT1, PDLIM2, EGR3, C8orf58, TNFRSF10A, CCAR2, BIN3, TNFRSF10B, RHOBTB2, SFTPC, REEP4,
LGI3, PEBP4, BMP1, NKX3-1, NKX2-6, STC1, PHYHIP, POLR3D, MIR320A, PIWIL2, SLC39A14, FBXO16, ESCO2, PBK, MIR4287, NUGGC, SCARA5, PNOC, ZNF395, ELP3, CHRNA2, SCARA3, CCDC25, MIR3622B, MIR3622A,
PTK2B, STMN4, TRIM35, TJP2, TEX15, MCEE, PURG, NEFL, NEFM, MIR4288, FZD3, INTS9, EXTL3, HMBOX1, HR, NUDT18, FHIP2B, LOXL2, LOC100507156, CHMP7, TNFRSF10D, TNFRSF10C, LOC254896, LOC286059, C8orf48,
ADAM7, ADAMDEC1, LOC286083, LOC286114, PPP3CC, CLU, LOC100507387, WRN, PPP2CB, UBXN8, SMIM18, GSR, GTF2E2, DOK2, GFRA2, DUSP4, XPO7, MIR3148, SARAF, DCTN6, MBOAT4, LEPROTL1, NPM2, FGF17, DMTN,
INTS10, LPL, LZTS1, ATP6V1B2, LZTS1-AS1, LOC100128993, RBPMS-AS1, NAT1, NAT2, MIR596, CLN8, KBTBD11, DLC1, ERICH1, TUSC3, FAM153B, LOC100287015, TDRP, LOC157273, ANGPT2, OR4F21, ASAH1, KIF13B, LINC02209, RBPMS,
PCM1, SH2D4A, MIR383, DEFA10P, MIR124-1HG, MIR124-1, MIR597, DEFA4, DEFA6, MIR4660, FBXO25, ZNF596, ERI1, MSR1, PPP1R3B, MCPH1, TNKS, DLGAP2, MIR3926-1, MIR3926-2, LONRF1, SLC18A1, SLC35G5, BLK, MIR598,
MTMR9, MIR1322, FGL1, GATA4, PRSS55, DEFB134, NEIL2, LINC00589, DEFB135, CTSB, DEFB136, FDFT1, PINX1, C8orf74, RP1L1, CLDN23, DEFB1, MIR4659A, MIR4659B, XKR5, GS1-24F4.2, CSGALNACT1, MFHAS1, USP17L4, MTUS1,
TDH, LOC729732, SLC4A4, LINC00208, PSD3, SOX7, AGPAT5, NRG1-IT3, VPS37A, MTMR7, FGF20, DUSP26, EPHX2, SLC7A2, PDGFRL, PRAG1, LRRC42, FAM167A-AS1, FAM167A, RPL23AP53, RNF122, MICU3, CNOT7, ZDHHC2, MAK16,
TTI2, POFUT3, DEFA5, FAM86B3P, MSRA, ADAM28, CEBPD, CLXN, UBE2V2, MCM4, ARHGEF10, TRMT9B, LINC00293, PPDPFL, LOC100287846, PRKDC, ZNF705G, MIR548I3, SLC9A9, CFH, TP53TG3D, USP17L1, SNAI2, FAM86B2, NAALADL2,
CEP170, PREX2, TCIM, STK10, THAP1, USP20, CHRNA6, LOC286189, MTFR1, ARMC1, SFRP1, MIR4469, RNF170, LOC401463, BHLHE22, LINC00251, LOC100505718, KCNU1, MIR548H4, MRTFB, RPTOR, PTTG3P, SNHG6, SNORD87, MCMDC2,
TCF24, COPS5, PPP1R42, CRH, LINC00967, PDE7A, ATP6V1H, HOOK3, CYP7B1, CHCHD7, LINC01299, MOS, GOLGA7, GINS4, C8orf34, IDO1, GPAT4, RRS1, RRS1-DT, ADHFE1, TCEA1, RGS20, MIR124-2HG, MIR124-2, TM2D2,
HTRA4, SPIDR, MRPL15, PRDM14, SLCO5A1, SOX17, DNAJC5B, LINC00968, PENK, BPNT2, TRIM55, SNORD54, RPS20, PCMTD1, LOC100130964, IDO2, NKX6-3, MIR486-1, ADAM2, RP1, ADAM18, VCPIP1, C8orf44, VXN, SGK3,
C8orf44-SGK3, MYBL1, NRG1, LYPLA1, PLEKHA2, NPBWR1, CSPP1, LOC100507651, LINC00588, LOC286177, LINC01289, TMEM68, FNTA, HGSNAT, POMK, SDR16C5, OPRK1, UNC5D, ALKAL1, POTEA, ADAM9, SULF1, UBXN2B, CYP7A1, ADAM32,
CHRNB3, CA8, XKR9, RAB2A, USP17L3, TRAM1, LACTB2, LOC286190, SBF1P1, NCOA2, ARFGEF1, SMIM19, FAM86B1, FAM110B, LOC100130298, SDCBP, LYN, VDAC3, NKAIN3, GGH, TTPA, XKR4, LOC390705, PLAT, TGS1,
NSMAF, DKK4, PLAG1, TACC1, SLC20A2, AP3M2, MSC, CHD7, TRPA1, USP17L8, SPAG11A, TMPRSS11E, YTHDF3, POLB, FAM90A2P, RB1CC1, ZNF705D, PARP14, PARP15, LOC392196, FAM90A10, FAM90A7, LINC02906, TOX, FSBP,
ANK1, RAD54B, LOC100132891, TMEM67, ZNF703, ZMAT4, SLC49A4, LOC100129550, MIR4470, IKBKB, LOC392232, DEFB4A, CIBAR1, HSPBAP1, GEM, TRIQK, CDH17, RBM12B, RBM12B-AS1, CPNE3, PSKH2, LINC03042, SEC22A, PEX2, PDP1,
MIR378D2, ZC2HC1A, IL7, PKIA, LSM1, BAG4, UBE2W, TMEM70, ELOC, LY96, PDIA5, LOC100288748, JPH1, BRF2, ADGRA2, HEY1, ASPH, SEMA5B, TERF1, ZFHX4-AS1, KAT6A, GDAP1, RBIS, ZFHX4, SBSPON,
USP17L7, PI15, SNX16, CRISPLD1, LOC728024, CIBAR1-DT, MIR5681A, FLJ39080, MIR5681B, MIR2052, E2F5, FLJ46284, SLC10A5, IMPA1, ZFAND1, CHMP4C, HACD2, RPL7, RDH10, GALM, SRSF7, STAU2-AS1, CA13, CA3, CA2,
MYLK-AS1, CNGB3, USP17L2, ADCY5, FAM66D, EIF4EBP1, GOT1L1, STAR, ASH2L, PLPP5, DDHD2, ST18, RAB11FIP1, STMN2, LOC100506990, WWP1, RMDN1, PLEKHF2, DEFB4B, INTS8, ATP6V0D2, LOC100130301, SGCZ, FABP5, LOC100500773,
STAU2, MIR548AO, GDF6

Low copy number (1303):
MAGOH2P, ITFG1, SLC26A3, OSGIN1, DMBT1, TSG1, SEMG1, KATNBL1, TMEM220, MMP16, CCDC144BP, FAM106A, FTO, RAB9BP1, HSPA7, FCGR2C, FCGR3B, PDPR, ADGRV1, FAM133CP, CISD1, FBLN2, TAF1B, TP53, MIR3924,
TFAM, CIMAP2, PHYHIPL, USP32P2, UBE2D1, IPMK, ZWINT, LINC00674, STAG2, DAZL, DPH3, OXNAD1, LGALS9C, FAM13C, PTTG2, MIR4801, MTRNR2L5, KLF3-AS1, KLHL5, KLF3, TLR10, TLR6, MIR574, FAM114A1, DKK1,
MBL2, BICC1, NAIP, GUSBP9, MIR3714, PLCL2, MIR563, PGM2, RELL1, SFMBT1, TLR1, PRKG1-AS1, A1CF, ASAH2B, DDX19B, FGD5-AS1, MRPS25, MIR4270, METTL6, SH3BP5-AS1, COL6A4P1, CAPN7, ANKRD28, DNAJA2, NETO2,
ARAP2, VENTXP7, PARGP1, EXOSC6, SMG1P7, LOC100506083, DDX19A, FCSK, ST3GAL2, SNORD111, SNORD111B, COG4, SF3B3, NDUFB8, HIF1AN, WNT8B, SLF2, KAZALD1, TWNK, MRPL43, SFXN3, MIR608, PDZD7, LZTS2, SEMA4G,
SGO1-AS1, SGO1, CFAP58, NR2C2, TMEM26, MIR4482, SEC31B, GSTO1, MIR609, MIR936, COL17A1, SFR1, SLK, DLG5-AS1, RPS24, POLR3A, COMTD1, VDAC2, SAMD8, PP2D1, SATB1, RTKN2, COLQ, HACL1, EAF1,
HDIP1, MYLK3, VPS35, ORC6, NCOA4, MSMB, AGAP7P, NWD2, EGR2, ADO, PARG, AARS1, KCNIP2-AS1, KCNIP2, HPS6, MIR3158-1, MIR3158-2, OGA, FGF8, NPM3, POLL, FBXW4, DPCD, RBSN, LBX1-AS1,
LBX1, TLX1NB, TLX1, SNORA12, CHUK, BLOC1S2, CWF19L1, OLMALINC, SCD, MYOZ1, MRPS16, DNAJC9, PLA2G12B, OIT3, P4HA1, ECD, NUDT13, FAM149B1, OGDHL, C10orf53, MRLN, FGD5, CFAP43, SMIM20, CCDC174,
NKIRAS1, RPL15, STN1, INA, PCGF6, HERC4, SIRT1, DNAJC12, PBLD, HNRNPH3, SUPV3L1, CABCOCO1, SRGN, ATOH7, VPS26A, LINC00856, DUSP13B, IL34, RAB5A, MIR4791, CDK1, GRIP2, LINC01553, BTD, SH3BP5,
TACR2, SNORD98, CCAR1, GPT2, NEUROG3, FAM241B, LSM3, TMEM254, PLAC9, DNAJC9-AS1, DDX21, KIFBP, XPC, NRBF2, MIR4275, SLC25A28, NKX2-3, CUTC, ERLIN1, RFTN1, GDF10, NQO1, NOB1, DDX50, MIR1538,
BTRC, MIR4676, PKD2L1, NT5C2, SYNPO2L, MSS51, USP54, ZNF503-AS1, RAP1GAP2, PLAU, C10orf55, RNA5SP411, SLC34A2, SOD3, MIR573, ANAPC4, SEPSECS, CALHM3, NEURL1, FAM194C, TAF5, MIR1307, ATP5MK, RBPJ, RPEL1,
LOC100505912, DNA2, SLC25A16, MIR3941, PLEKHA1, ARMS2, NSMCE4A, UBE2E1, ATE1, BTBD1, ZSWIM8-AS1, NDST2, DUSP29, MTSS2, EFHB, PPIF, HK1, LOC339862, DMBT1L1, C10orf88, AGAP5, FAM24A, FAM24B, LOC399815, KAT2B,
TYSND1, SAR1A, TET1, ANKRD26P1, COX15, ENTPD7, ANXA2P3, PGCKA1, PIPSL, SH3PXD2A-AS1, SLC35G1, PGBD3, DRGX, CFAP70, SLC18A3, MACROH2A2, MIR4294, C10orf71, RPL13AP5, LRRC18, TMEM273, FAM170B, VSTM4, MAPK8, GOT1,
CNNM1, CHCHD4, FAM204A, NANOS1, PRLHR, MIR1287, MIR4685, HPS1, R3HCC1L, TIAL1, CPN1, KCNH8, BAG3, INPP5F, MIR4682, MCMBP, DNMBP-AS1, VPS4A, TMED6, NIP7, COG8, PDF, TERF2, NOLC1, PPRC1,
LDB1, ELOVL3, PITX3, MIR146B, AIFM2, GDF2, NFAT5, DYDC2, DYDC1, EDC4, NRN1L, DNAJB12, DDIT4, AS3MT, CYP17A1, ACTR1A, ZNF503-AS2, ZNF503, LINC02167, CYP2C8, PAX2, PI4K2B, SEPSECS-DT, PLCE1-AS1, MARK2P9,
MARCHF5, SEL1L3, ZCCHC4, HSF4, MATCAP1, NOL3, FBXL8, EXOC3L1, FBXL9P, TMEM208, ELMO3, E2F4, MIR328, FHOD1, SLC9A5, PLEKHG4, TPPP3, SLC12A4, DPEP3, CTRL, PSMB10, LCAT, BTBD16, MYPN, MBL1P,
NUTM2A, CAMK2G, DLG5, FRA10AC1, SHCBP1, IKZF5, PSTK, MCU, NPFFR1, POFUT4, CHCHD1, ZSWIM8, HHEX, CYP26A1, NRG3, C10orf120, N4BP1, CUZD1, FAM24B-CUZD1, CYP26C1, CEP55, UBE2MP1, TBC1D12, SNORA19, KCTD19,
TERB1, DYNC1LI2, NAE1, LRRC36, CA7, CIAO2B, CES4A, PDP2, CDH16, RRAD, LOC100130700, ENKD1, C16orf86, THAP11, NUTF2, ERCC6, FAM170B-AS1, TBC1D1, DHX15, ABCC11, SIAH1, LOC100507577, FGD5P1, PRDX3, PYROXD2,
RAB11FIP2, ABCC2, SEC23IP, TMEM156, ZFP1, ZNRF1, C10orf95-AS1, C10orf95, NFKB2, PSD, FBXL15, MLKL, LOC283914, ARMH3, CUEDC2, SLC68A1, LDHD, SGPL1, PCBD1, PHKB, CYB5B, MIR140, PRXL2A, BTAF1, TNKS2,
NUDT9P1, PPP1R3C, FGFBP3, CPEB3, HSD11B2, AGRP, MICU1, ACTR3BP5, ZDHHC1, ANAPC16, BORCS7-ASMT, BORCS7, SUFU, CNNM2, ANXA7, ACSM6, PPP3CB, UNC5B-AS1, SLC29A3, RHOBTB1, VAC14-AS1, NFATC3, ESRP2, CCKAR, NOC3L,
SLC38A7, VSIR, LINC00999, TACC2, MARVELD3, TBC1D19, LCOR, ZNF821, IST1, ATXN1L, SNORA70D, PHLPP2, SFTPA2, TAT, SNORD71, TRADD, B3GNT9, PSKH1, DPEP2, PLA2G15, RUFY2, ADGRA3, STIM2, ENTPD1, CC2D2B,
BLNK, PPA1, PSMD7, BUB3, HMX2, LOC146481, PRF1, NODAL, EIF4EBP2, TMEM43, MIR1972-2, MIR1972-1, EXOC6, EIF3A, HELLS, GOT2, CDH5, LINC00920, BEAN1, PCGF5, CES3, PHAF1, SCAP, CBFB, LGI1,
ACD, PARD6A, SLIT2-IT1, GFOD2, RIPOR1, CENPT, SEC24C, GLUD1P3, BMS1P4, WDFY4, WNT7A, GBA3, AP3M1, GABARAPL2, REEP3, CHST4, ZNF19, ZNF23, TPRXL, UBTD1, ANKRD2, C10orf62, SFXN4, MIR4681, CRTAC1,
MARVELD1, GOLGA7B, DENND10, LINC00620, CACUL1, CHTF8, HAS3, CHST5, KCNIP4-IT1, DNMBP, MIR4719, C16orf78, RFWD3, CBLN1, SNTB2, FA2H, RPP30, LOC441666, ZNF488, ANKRD1, HECTD2, TEX36-AS1, ATP6V0D1, WDR11, LOC100506172,
TSPAN14, ARL3, SFXN2, HCCAT5, TCTN3, PSAP, SNORA50A, SNORA46, FRAT2, FRAT1, SEPTIN7P9, LGI2, AP1G1, SLC7A6, DDX28, CCNJ, ZNF518A, MIR3157, OAT, ABRAXAS2, SETD6, NDRG4, SPMIP5, PNLIP, PNLIPRP1,
PNLIPRP2, PNLIPRP3, CCDC172, VAX1, GINS3, MIR3663, OPALIN, DNTT, GPR26, CYP2C19, MIR218-1, PALD1, TIMP4, ZMIZ1-AS1, TK2, LOC642361, CMTR2, CMTM2, CMTM3, CKLF, CMTM1, CMTM4, CKLF-CMTM1, EMX2, EMX2OS,
TSPAN15, ZNF33B, PACRGL, LINC00857, CCL22, CARMIL2, ARL2BP, TSNAXIP1, RANBP10, BMS1, MIR138-2, SDR42E1, IFIT5, FLJ37035, TEX36, MMP21, LOC283038, EDRF1, CHST3, TERF2IP, KARS1, ADAT1, LONP2, ABCC12, ZDHHC16,
HOGA1, MORN4, EXOSC1, PGAM1, PI4K2A, AVPI1, UTP4, GBF1, HKDC1, SFTPD, CLEC18A, LINC00502, TBATA, PCDH7, MON1B, VCL, PSME3IP1, ASCC1, ITPR2, RSPRY1, SPOCK2, MAF, SORBS1, WDR11-DT, TRIM8,
SHLD2P3, SLC16A9, MIR5100, CYP2C9, GLG1, PRSS54, VAC14, SLIT1-AS1, CYP2C18, UROS, MIR4484, BCCIP, LINC00839, GSTO2, MIR346, SLC7A6OS, DUS2, SMPD3, KAT6B, NKX1-2, EEF1AKMT2, FAM53B, ACADSB, MIR2110, TDRD1,
ENO4, HSPA12A, ADRB1, MIR4483, PLEKHS1, DCLRE1A, NHLRC2, CASP7, ZRANB1, COQ9, POLR2C, CCDC102A, DOK4, ADGRG1, ADGRG5, CCL17, CIAPIN1, DYNLRB2, MIR4296, TM9SF3, CHST15, HMX3, ADRA2A, SLC6A6, RPL13AP6,
PDZD8, MIR4680, BBIP1, PDCD4-AS1, SMNDC1, ARID5B, FFAR4, TMEM170A, RBP4, FLJ37201, LINC00865, KIF20B, MMS19, ZNF37BP, TMEM254-AS1, CTCF, HSD17B2, MT3, MT4, BBS2, MT2A, MT1L, MT1M, MT1E, MT1A,
MT1DP, MT1JP, MT1F, MT1B, MT1X, MT1H, MT1G, MT1IP, SLC12A3, HERPUD1, PPARGC1A, MIR107, CES2, PDE6C, ADD3-AS1, SLC16A12, GPAM, SFRP5, ZFYVE27, WAPL, HSD17B7P2, CTSLP2, WDR59, CTRB2, CTRB1,
TANGO6, TAMM41, HECTD2-AS1, MKRN2OS, KATNB1, TSEN2, NUTM2D, CCDC149, NUDT7, ZCCHC24, ARHGAP19, WBP1L, PDLIM1, CPNE2, CCDC6, JMJD1C-AS1, ADD3, ALDH18A1, CSTF2T, USB1, ZNF319, MMP15, CFAP263, CSNK2A2, CFAP20,
FAM245A, ADGRG3, HTR7, C1QTNF7, DHX32, DHODH, CPEB2, HABP2, TRUB1, SHTN1, KCNK18, LINC01097, LINC01096, MIR5091, NKX3-2, APOOP5, FHIP2A, CX3CL1, VWA2, CDHR1, LRIT2, LRIT1, GHITM, GPR15LG, LINC00858,
RPL32, SNORA7A, TMEM40, MIR885, ZNF239, ZNF32-AS3, ZNF32-AS2, ZNF32-AS1, ZNF485, ZNF32, ZNF487, LOC100129617, CLEC3A, CSGALNACT2, SMC3, PANK1, DUSP5, FAM153A, XPNPEP1, AMFR, NUDT21, OGFOD1, MIR3935, GNAO1-AS1, LOC283856,
GNAO1, MKRN2, IFIT1, IFIT1B, ZDHHC6, ZFP90, HNRNPA1P33, UBE2E2, TMEM231, MAT1A, LOC100130539, STOX1, WWP2, SYCE1L, DRC7, PDCD4, HDAC11, RRP12, MIR605, LOC100129055, PDXDC2P-NPIPB14P, NLRC5, ZNF33A, CALY, MIR3944,
FUOM, PRAP1, ECHS1, SPRN, ZNF511, TUBGCP2, PMFBP1, CAPNS2, CC2D2A, CD38, ZBED11, PKD1L3, FGFBP2, FGFBP1, TAPT1-AS1, TAPT1, CPEB2-DT, LINC01085, FGFR2, CDH11, CXCL12, GFRA1, SHOC2, BOD1L1, CNOT1,
NRAP, CPXM2, CCSER2, FXYD4, GHRLOS, GHRL, LINC00852, LINC00619, HNRNPA3P1, LAP3, KIF11, MED28, CLRN2, LINC00841, MIR1296, USP17L30, USP17L21, USP17L28, USP17L22, USP17L20, USP17L5, USP17L29, USP17L26, USP17L27, USP17L24,
USP17L25, USP17L19, USP17L17, USP17L15, USP17L13, USP17L12, USP17L11, USP17L10, USP17L18, USP17L9P, USP17L6P, CETP, ADAMTS18, SH2D4B, CFDP1, PIK3AP1, IDE, MIR548I2, IFIT3, NUP93, KLHL36, ZFAND4, MTHFSD, FOXC2, FLJ30679,
OPN4, LINC01168, ZNF25, OR13A1, ZNF22-AS1, DEPP1, ZNF22, RSU1P2, MIR3156-1, ANKRD30BP3, SLC18A2, FLJ36777, GRPEL1, TADA2B, LOC100129931, CFAP184, LINC01164, BNIP3, PPP2R2D, MRFAP1L1, BLOC1S4, LOC93622, S100P, MRFAP1, KIAA0232,
MIR4454, NUP210, C10orf105, UNC5B, ADAM8, GRID1-AS1, MIR4720, SCART1, SLC6A2, LPCAT2, FBXL5, BST1, HSDL1, DNAAF1, RGR, OXSM, LINC00692, PRMT7, NKX6-2, NPS, CMC2, CENPN, NGLY1, DRD5, MIR3138,
CAND2, FAM25A, GLUD1, MIR1910, CLMB, SEC13, WFDC1, LOC650293, HMX1, DCAF16, QDPR, LINC00606, LOC643802, POLR2J3, CYLD, HSBP1, JAKMIP1, CLRN3, WFS1, IFIT2, RBP3, ZNF365, ACSL5, MIR378D1, CDH3,
AKTIP, INSYN2A, AGAP6, HRH1, SLC6A1-AS1, ZDHHC7, CIBAR2, FOXL1, PWWP2B, LINC02870, MIR5093, LOXL4, MIR4295, RGS10, TECTB, CDH8, ADGRA1, TXNL4B, HTRA3, CYBA, IL17C, MVD, TRMT44, RASSF4, CNTNAP4,
SPMIP8, MAN2B2, LRRC27, VAT1L, ZNF37A, CNGB1, MIR4798, NR1D2, TOP2B, MIR4442, LINC00691, ATMIN, FOXI2, GCSH, GINS2, WDR1, SNCG, ADIRF, MMRN2, HNRNPF, HS3ST1, EMC8, MIR572, NCAPG, RPGRIP1L,
TATDN2, SNX20, NOD2, SALL1, LOC285484, COL13A1, CDH1, PLLP, MAP1LC3B, MEAK7, COTL1, LOC400548, LINC00311, LOC727710, TMEM72, MLYCD, SNAI3, BRD7, ADCY7, KCNG4, TBC1D14, HEATR3, CNEP1R1, MIR5189, ZFPM1,
ACOX3, MKI67, IRX6, ZNF33BP1, GAN, MIR4274, LINC00922, ZNF276, SPATA2L, VPS9D1-AS1, CHMP1A, SPATA33, VPS9D1, CDK10, DPEP1, SLC22A31, CDH15, LOC400558, MBTPS1, LINC00304, VENTX, MIR202, KNDC1, UTF1, CCDC186,
THRB-AS1, MIR4792, LHPP, ZNF248, MIR548W, C16orf46, AFAP1L2, MIR3182, LRRC20, AGAP11, FAM184B, LINC00919, TOX3, MYOF, LOC146513, SYT15, FOXF1, MIR4679-1, MIR4679-2, CRMP1, GPRIN2, FANK1, C16orf95, MPHOSPH6, HSP90AB2P,
SH3PXD2A, SLC6A1, CRISPLD2, BCO1, KIAA0513, CALB2, ZNF469, CES1P2, DPYSL4, HTRA1, MTRNR2L7, SNORD68, PAOX, SGMS1, MMP2, ACSF3, BRK1, FANCD2OS, LOC401052, CIDECP1, EMC3, FANCD2, TADA3, ARPC4, BRPF1,
OGG1, CAMK1, CIDEC, PRRT3-AS1, CRELD1, JAGN1, PRRT3, CPNE9, IL17RE, VHL, BCAR1, GPR78, BMPR1A, CES5A, DTHD1, LINC00917, LINC00840, LINC02911, CASC16, CDT1, APRT, AFAP1-AS1, FANCA, PTPRE, FRMPD2,
MIR4678, ALOX5, SNAI3-AS1, TENT4B, CASC2, ADK, C10orf90, CAV3, ZNF778, MIR4297, CTAGE7P, GLRX3, PLCE1, LINC01587, GSE1, ZC3H18, RPUSD3, IL17RC, MTMR14, TLL2, LHFPL4, CPZ, PABPN1L, TRAPPC2L, ABLIM1,
ANXA11, FENDRR, FAS-AS1, FAS, MINPP1, USP10, EOMES, TIMM23, PLPP4, NECAB2, IRX3, RAB28, IRX5, CRNDE, ZCCHC14, SPG7, RNF166, ZNF518B, PPARG, TCF7L2, TUBB8, CA5A, ARHGAP19-SLIT1, AFAP1, CPNE7,
EBF3, C10orf143, TMEM72-AS1, LOC100288974, JPH3, ARPC4-TTLL3, TTLL3, LRRTM3, SYN2, CHST6, ATP2B2, COX4I1, RBM20, LIPF, AZI2, CMC1, STAMBPL1, SUSD5, ANKRD22, ACTA2, RAD18, LRRC3B, KIFC3, LDB3, LIPN,
SLC6A11, HP, HPR, SLIT2, LOC100287036, RBL2, SSUH2, VGLL4, SLC7A5, LIPJ, MIR128-2, THUMPD3-AS1, SETD5, LINC00312, PDCD6IP, LIPM, UBP1, TMPPE, GUCY2GP, PRSS45P, FBXL2, SPIRE2, TUBB3, MC1R, CENPBD1P,
DEF8, TCF25, GPD1L
